GO term: TORC2 signaling
Species: Candida parapsilosis CDC317
Database: Gene Ontology annotations
Description: A series of intracellular molecular signals mediated by TORC2; TOR (rapamycin-insensitive companion of TOR) in complex with at least Rictor (regulatory-associated protein of TOR), or orthologs of, and other signaling components.
Identifier: GO:0038203
Synonyms: TORC2 signal transduction
Parent terms: is a TOR signaling
Aspect: biological process
Evidence codes: IEA electronic annotation

Genes annotated directly (1):
- TSC11 (TORC2 complex subunit): acts upstream of or within, IEA
